ALPROSTADIL
Homo sapiens, Harmonizome dataset DGIdb Drug Targets 2026

Link: https://dgidb.org/results?searchType=drug&searchTerms=ALPROSTADIL
Set type: drug
Association: protein-drug associations by data aggregation and curation
Measurement: association by data aggregation

Genes (21):
A2M, THBD, CATSPER3, CATSPER4, CATSPER2, CATSPER1, PTGER1, EDN1, CD40LG, PTGER2, F2R, PTGIR, PTGDR, THPO, TBXA2R, PTGER4, CYP2C9, CYP2C19, CYP1A2, CYP2D6, CYP3A4
